nucleic acid phosphodiester bond hydrolysis (GO:0090305)
Drosophila melanogaster, FlyEnrichr library GO Biological Process 2018

Set type: genes annotated to a Gene Ontology biological process

Genes (27):
Xpd, CG3819, DCP1, mus201, CG33346, Tengl4, CG12917, CG14120, hay, Ge-1, Gen, Dcr-2, Rat1, rad50, Xpac, WRNexo, CG6839, CG14062, Tengl1, Edc3, Dcr-1, CG6171, Tengl3, Tengl2, EndoG,
Sid, CG14118
